Set: abnormal respiratory mechanics
Species: Mus musculus (genes given as human orthologs)
Database: Harmonizome dataset MPO Gene-Phenotype Associations
Description: anomaly in the action of the lungs, diaphragm, ribs and chest wall during respiration (Mammalian Phenotype Ontology, MP_0002314)
Link: http://www.informatics.jax.org/searches/Phat.cgi?id=MP:0002314
Set type: phenotype
Association: gene-phenotype associations from phenotyping studies of knockout mice
Measurement: association by various assays depending on phenotype

Genes (58):
APOE, CCR4, FUT8, LAMC2, CBY1, TNFRSF1B, SLC5A3, TNFRSF1A, LEPR, GIT2, PHOX2A, MUC5B, DRD2, PHOX2B, FBN1, BLOC1S6, FGF18, PKDCC, PLA2G4A, EDN2, NIPAL3, CFTR, SFTPC, TBXA2R, NDUFS4,
AQP5, CLCA1, SELENON, KL, ATP7A, WWTR1, SFTPA1, RORA, SMPD3, EGLN1, PASK, EDNRA, PBX3, PRX, DHCR7, HMGN5, SFTPB, RAB38, ACHE, NPAS3, MYH11, ADORA1, NOS1, EPO, P2RX2,
LTBP4, CHRNB2, NCF1, NPSR1, TLR4, NDN, LPAR2, CAV1
